Ganglioside GD3 (d18:1/22:0)
Homo sapiens, Harmonizome dataset HMDB Metabolites of Enzymes

Link: http://www.hmdb.ca/metabolites/HMDB04916
Set type: metabolite
Association: protein-metabolite associations by manual literature curation
Measurement: association by literature curation

Genes (41):
- PIGS (phosphatidylinositol glycan anchor biosynthesis class S)
- CD1B (CD1b molecule)
- NPC2 (NPC intracellular cholesterol transporter 2)
- GBA2 (glucosylceramidase beta 2)
- CD1A (CD1a molecule)
- GBGT1 (globoside alpha-1,3-N-acetylgalactosaminyltransferase 1 (FORS blood group))
- PIGN (phosphatidylinositol glycan anchor biosynthesis class N)
- PIGG (phosphatidylinositol glycan anchor biosynthesis class G (EMM blood group))
- PIGX (phosphatidylinositol glycan anchor biosynthesis class X)
- PIGT (phosphatidylinositol glycan anchor biosynthesis class T)
- PIGW (phosphatidylinositol glycan anchor biosynthesis class W)
- LBP (lipopolysaccharide binding protein)
- PIGO (phosphatidylinositol glycan anchor biosynthesis class O)
- PIGB (phosphatidylinositol glycan anchor biosynthesis class B)
- PIGH (phosphatidylinositol glycan anchor biosynthesis class H)
- PIGM (phosphatidylinositol glycan anchor biosynthesis class M)
- CD1C (CD1c molecule)
- CPTP (ceramide-1-phosphate transfer protein)
- PIGF (phosphatidylinositol glycan anchor biosynthesis class F)
- PIGU (phosphatidylinositol glycan anchor biosynthesis class U)
- GM2A (ganglioside GM2 activator)
- B3GALT5 (beta-1,3-galactosyltransferase 5)
- ST8SIA1 (ST8 alpha-N-acetyl-neuraminide alpha-2,8-sialyltransferase 1)
- PIGP (phosphatidylinositol glycan anchor biosynthesis class P)
- GPAA1 (glycosylphosphatidylinositol anchor attachment 1)
- CD1E (CD1e molecule)
- PIGZ (phosphatidylinositol glycan anchor biosynthesis class Z (Gwada blood group))
- CD1D (CD1d molecule)
- B4GALNT1 (beta-1,4-N-acetyl-galactosaminyltransferase 1)
- PIGV (phosphatidylinositol glycan anchor biosynthesis class V)
- PIGL (phosphatidylinositol glycan anchor biosynthesis class L)
- PLEKHA8 (pleckstrin homology domain containing A8)
- GLTP (glycolipid transfer protein)
- PIGQ (phosphatidylinositol glycan anchor biosynthesis class Q)
- PLEKHA8P1 (pleckstrin homology domain containing A8 pseudogene 1)
- PIGA (phosphatidylinositol glycan anchor biosynthesis class A)
- PIGC (phosphatidylinositol glycan anchor biosynthesis class C)
- PIGY (phosphatidylinositol glycan anchor biosynthesis class Y)
- GLTPD2 (glycolipid transfer protein domain containing 2)
- B3GNT5 (UDP-GlcNAc:betaGal beta-1,3-N-acetylglucosaminyltransferase 5)
- PIGK (phosphatidylinositol glycan anchor biosynthesis class K)
